pattern specification involved in metanephros development
Gallus gallus, Gene Ontology annotations

Any developmental process that results in the creation of defined areas or spaces within the metanephros to which cells respond and eventually are instructed to differentiate.

Identifier: GO:0072268
Synonyms: metanephros pattern specification
Parent terms: is a pattern specification process; part of metanephros development
Child terms with annotated genes: proximal/distal pattern formation involved in metanephric nephron development (2)
Aspect: biological process
Evidence codes: IEA electronic annotation

Genes annotated directly (1):
- OSR1 (odd-skipped related transciption factor 1): involved in, IEA

Further genes annotated to more specific terms (2):
- IRX1 (iroquois homeobox 1)
- IRX2 (iroquois homeobox 2)
